GO term: retrotransposition
Species: Sus scrofa
Database: Gene Ontology annotations
Description: A type of transposition in which a transposable element (transposon) copies and pastes itself into a different genomic location by transcription and convertsion of the transcribed RNA back into DNA through reverse transcription.
Identifier: GO:0032197
Synonyms: Class I transposition; retrotransposon transposition; RNA-mediated transposition; transposition via RNA intermediate; transposition, RNA-mediated
Parent terms: is a transposition
Aspect: biological process
Evidence codes: IBA biological aspect of ancestor; IEA electronic annotation

Genes annotated directly (3):
- A0A5G2QX73: involved in, IBA; IEA
- A0A5G2QZJ6: involved in, IBA; IEA
- A0A8W4FJB2: involved in, IBA; IEA

Genes annotated directly: involved in, IBA (131):
A0A8W4FND6 A0A5G2R5A7 A0A5G2RAU5 A0A5G2QYJ8 A0A5G2QJR9 A0A8W4F777 A0A5G2QB65 A0A5G2RC16 A0A8W4FG06 A0A8W4F8L7 A0A8D0W9D7 A0A5G2RMU3 A0A8W4FIM9 A0A8W4F7E3 A0A8W4FHS3 A0A5G2R279 A0A287AJ35 A0A5G2QE19 A0A5G2R0P2 A0A8W4FJU0 A0A8W4FHB6 A0A5G2QQH8 A0A8W4F691 A0A8W4FGN6 A0A5G2QMS4
A0A8W4F8L2 A0A8D2C813 A0A5G2QKR4 A0A5G2QRY4 A0A8W4FD87 A5Z0F5 A0A287AYF4 A0A5G2QWL3 A0A5G2R1K5 A0A8W4FFK6 A0A5G2QJ16 A0A8W4F9R6 A0A5G2QB84 A0A5G2RAL4 A0A8W4FMC4 A0A5G2QIY2 A0A5G2QK70 A0A5G2QWU6 A0A5G2QY54 A0A5G2QLX4 A0A5G2QEW5 A0A8D0NVM6 A0A5G2QXI5 A0A5G2QIL1 A0A5G2R0E9
A0A5G2QYN4 A0A5G2RJP8 A0A5G2R3F5 A0A5G2R9L7 A0A8W4FF33 A0A8W4FCP6 A0A5G2RAW1 A0A8W4FRI7 A0A5G2QTI5 A0A5G2R8J5 A0A8W4FEX2 A0A8W4FND4 A0A8W4F6D6 A0A5G2R3D1 A0A5G2RJ94 A0A5G2QYN5 A0A287A3R0 A0A5G2R448 A0A480WZK3 A0A8W4FDJ3 A0A5G2Q9I8 A0A5G2QC56 A0A5G2R9I3 A0A8W4FDI6 A0A8W4FP62
A0A5G2R2N8 A0A8W4FKP3 A0A8W4FEY6 A0A5G2QVE0 A0A5G2QB01 A0A8D1CWK9 A0A5G2QIS8 A0A8W4FGV0 A0A8W4FCD4 A0A5G2QHF9 A0A5G2QD88 A0A8W4F6J3 A0A8W4FKH6 A0A5G2QIX7 A0A5G2QE72 A0A287BDV6 A0A287BLI3 A0A5G2R236 A0A8W4FJE7 A0A5G2RLJ0 A0A8W4FP91 A0A5G2QH65 A0A5G2QPH1 A0A8W4FPZ9 PFKFB1
A0A5G2QXW3 A0A5G2R806 A0A5G2QAB8 A0A5G2QI98 A0A8W4FAL1 A0A8W4F7A2 A0A5G2QWQ5 A0A5G2QND7 A0A8W4FPL0 A0A5G2QSF7 A0A5G2RLG2 A0A5G2RA53 A0A5G2RJG3 A0A5G2QP10 A0A8W4FHG9 A0A286ZJ77 A0A5G2RH22 A0A287BKN6 A0A5G2QGX4 A0A5G2RG97 A0A5G2QTM0 A0A5G2R9G1 A0A5G2QE83 A0A5G2QB56 A0A8W4FNA2
A0A5G2QE68 A0A8W4FJD4 A0A8W4FD18 A0A8W4F6W2 A0A5G2QVP7 A0A8W4FLT6
